Gene set: guanylate cyclase activator activity
Species: Homo sapiens
Database: Harmonizome dataset GO Molecular Function Annotations 2015
Description: Increases the activity of guanylate cyclase. (Gene Ontology, GO_0030250)
Link: http://amigo.geneontology.org/amigo/term/GO:0030250
Set type: molecular function

Genes (7):
- GUCA1C (guanylate cyclase activator 1C)
- GUCA2A (guanylate cyclase activator 2A)
- RUNDC3A (RUN domain containing 3A)
- GUCA1A (guanylate cyclase activator 1A)
- RCVRN (recoverin)
- GUCA1B (guanylate cyclase activator 1B)
- GUCA2B (guanylate cyclase activator 2B)
